# positive regulation of lymphocyte proliferation

Organism: Gallus gallus
Source: Gene Ontology annotations
Aspect: biological process
Evidence codes: IDA direct assay; IEA electronic annotation

Any process that activates or increases the rate or extent of lymphocyte proliferation.

Genes annotated directly (1):
- IL18 (interleukin 18): involved in, IDA (occurs in CD4-positive helper T cell) PMID:12902481

Genes annotated directly: involved in, IEA (4):
- FGF10 (fibroblast growth factor 10)
- IL12A (interleukin 12A)
- IL12B (interleukin 12B)
- ZNF335 (zinc finger protein 335)

Further genes annotated to more specific terms (39):
- NCK1 (NCK adaptor protein 1)
- CD38 (CD38 molecule)
- P01875
- BCL2 (BCL2 apoptosis regulator)
- IGF1 (insulin like growth factor 1)
- IL2RA (interleukin 2 receptor subunit alpha)
- CD74 (CD74 molecule)
- RASAL3 (RAS protein activator like 3)
- FADD (Fas associated via death domain)
- MIF (macrophage migration inhibitory factor)
- IL6ST (interleukin 6 signal transducer)
- PTPRC (protein tyrosine phosphatase, receptor type C)
- NCKAP1L (NCK associated protein 1 like)
- IGF2 (insulin like growth factor 2)
- BCL6 (BCL6 transcription repressor)
- A0A3Q2TUG5
- VAV3 (vav 3 guanine nucleotide exchange factor)
- NFATC2 (nuclear factor of activated T-cells 2)
- SASH3 (SAM and SH3 domain containing 3)
- TYK2 (tyrosine kinase 2)
- TFRC (transferrin receptor)
- SHH (sonic hedgehog)
- MSH6 (mutS homolog 6)
- CLCF1 (cardiotrophin-like cytokine factor 1)
- PMS2 (PMS1 homolog 2, mismatch repair system component)
- EPHB2 (EPH receptor B2)
- A0A8V0XN35
- CD81 (CD81 molecule)
- IL15 (interleukin 15)
- IGFBP2 (insulin like growth factor binding protein 2)
- CD276 (CD276 molecule)
- A0A8V0YJ50
- CD3E (CD3 epsilon subunit of T-cell receptor complex)
- TRAF6 (TNF receptor associated factor 6)
- CD28 (CD28 molecule)
- HHLA2 (HHLA2 member of B7 family)
- PTPN22 (protein tyrosine phosphatase non-receptor type 22)
- JAK2 (Janus kinase 2)
- ANXA1 (annexin A1)

Identifier: GO:0050671
Synonyms: up regulation of lymphocyte proliferation; up-regulation of lymphocyte proliferation; upregulation of lymphocyte proliferation
Parent terms: is a positive regulation of mononuclear cell proliferation; is a regulation of lymphocyte proliferation; is a positive regulation of lymphocyte activation
Regulates: positively regulates lymphocyte proliferation
Child terms with annotated genes: positive regulation of B cell proliferation (20); positive regulation of natural killer cell proliferation (1); positive regulation of T cell proliferation (24)
